Organism: Mus musculus
Source: Gene Ontology annotations
Aspect: biological process
Evidence codes: IBA biological aspect of ancestor; IDA direct assay; IEA electronic annotation; ISO sequence orthology

Genes annotated directly (1):
- Slc35a1 (solute carrier family 35 (CMP-sialic acid transporter), member 1): involved in, IDA PMID:30985278; IDA PMID:34015330; IBA; IEA; 1 more

GO term: CMP-N-acetylneuraminate transmembrane transport
The directed movement of CMP-N-acetylneuraminate into, out of or within a cell, or between cells, by means of some agent such as a transporter or pore.
Identifier: GO:0015782
Parent terms: is a pyrimidine nucleotide-sugar transmembrane transport
